# 9+0 non-motile cilium

Organism: Gallus gallus
Source: Gene Ontology annotations
Aspect: cellular component
Evidence codes: IBA biological aspect of ancestor; IEA electronic annotation

A non-motile cilium where the axoneme has a ring of nine outer microtubule doublets but no central microtubules (and is therefore called a 9+0 axoneme).

Genes annotated directly (1):
- IFTAP (intraflagellar transport associated protein): is active in, IBA | located in, IEA

Genes annotated directly: is active in, IEA (9):
- A0A8V0Y409
- ARL13B (ADP ribosylation factor like GTPase 13B)
- GALR2 (galanin receptor 2)
- NPFFR1 (neuropeptide FF receptor 1)
- NPY2R (neuropeptide Y receptor Y2)
- SMO (smoothened, frizzled class receptor)
- SSTR3 (somatostatin receptor 3)
- TTLL4 (tubulin tyrosine ligase like 4)
- TTLL5 (tubulin tyrosine ligase like 5)

Genes annotated directly: located in, IEA (4):
C3H1ORF115, CFAP96, PHYH, PKHD1

Further genes annotated to more specific terms (80):
A0A8V0XIN7, A0A8V0XJM7, A0A8V0Y8D1, A0A8V0YC42, A0A8V0ZJZ3, A0A8V0ZZG3, A0A8V1AK15, ABCA4, ANK3, ARR3, BBS4, BSG, CDC50A, CDHR1, CEP250, CERKL, CFAP410, CIB2, CNGA1, CRB1, CRY1, CRY2, FAM161A, GNAT2, GNAT3,
GNB1, GRK7, GUCA1A, GUCA1B, GUCA1C, HNF1A, IFT140, IFT20, IFT52, IFT57, IMPG1, IQCB1, LCA5, LOC430443, LOC771085, LYAR, MAGI2, MAP1A, MAP1B, MYO3B, MYO7A, NPHP4, OCRL, OPN1LW, OPN1MSW,
OPN1SW, OPN2SW, OPN5, OPN5L1, OPN5L2, OPNP, PCARE, PCDH15, PDC, PDE6C, PDE6H, PEX6, PROM1, PRPH2, PTGS1, RHO, RP1, RPGR, RPGRIP1L, SAG, SEPTIN2, SLC24A1, SLC24A4, SPATA7, TBCC,
TOPORS, USH1G, USH2A, VCAN, WHRN

Identifier: GO:0097731
Synonyms: 9+0 immotile cilium; non-motile 9+0 cilium
Parent terms: is a non-motile cilium
Child terms with annotated genes: photoreceptor cell cilium (80)
